ZNF462 (zinc finger protein 462)
Homo sapiens, ChEA3 tissue library, lung

Content: genes co-expressed with the factor in samples of this tissue

Co-expressed genes (300):
RP11-508N12.3, MCC, TTLL5, TULP4, RUNX1T1, MGA, CRYBG3, RBFOX2, TTC3, RNF150, MIB1, SNCAIP, LRRTM2, ANKRD17, ZNF532, APPBP2, PTPRG, PGA5, SMAD5, ZNF608, WDFY3, TP53BP1, ZNF197, GXYLT2, DSEL,
TAOK1, KIF1B, ZMYM4, TET1, ENOX1, CLASP1, TFDP2, EVI5, KALRN, PLLP, SOX5, MTRNR2L6, SACS, PTPRS, PRICKLE2, PRR14L, NEUROG2, COL11A2P1, TCF20, AGO1, GPATCH2L, KIF13A, PRKG1, ARHGEF12, MTRNR2L8,
APC, PCDHGB3, VCAN, ZNF106, LCOR, PCDHGB9P, SH3PXD2A, TANC1, ZBED6, FBXL7, PLAG1, TAC3, HAPLN4, SIX4, CHRNA1, TRIP11, GPSM2, TRAK2, BPTF, TNRC6B, B3GALT2, CIBAR1, PKP4, ADGRA3, MTRNR2L12,
FOXP2, MTRNR2L4, RP11-1023L17.1, CHD8, RASL11B, NBPF10, SLF2, RELL1, TOR1AIP2, ACVR2B, ALMS1, NBPF9, MDN1, NSD1, RP11-432I13.5, STXBP4, SEMA6D, ZNF451, ZBTB18, TRIP12, MTHFD2P5, CHD6, MRPL50P2, UBR5, MTOR,
FAT1, OR2T27, ZFTA, PRDX3P4, CAV3, SPECC1L, NUDT3, FAT4, PLEKHA5, ZSCAN23, PFN1P2, MFN1, CHD7, SAMD12, GRIK2, GLI3, AFF4, DOCK1, DST, SNAI2, TLK2, RP11-1036E20.7, KRTAP4-2, NNAT, USP46,
PRR13P4, ARHGAP42, CCBE1, PSD3, UBE4A, AP000619.6, KDM5B, CTD-2313D3.1, BAZ2B, CHD9, DICER1, MTX3, DYNC2H1, PTK7, UBN2, PAMR1, KLHL40, NCS1, MBD5, CHD4, BRWD3, OTUD7B, MAP4K4, MED13, CLOCK,
PRRC2C, KRTAP22-1, ZC3H11A, ZNF460, FAM90A3, PCDHGA9, NBEAL1, SCAF8, ZNF625, ANK2, RP11-249C24.12, ZNF286A, OR52D1, ANKRD50, WFIKKN2, SPINT3, PDZRN3, DDB1, RANBP2, KRTAP4-4, TCF12, CAMSAP1, MTCL2, ADAMTS6, LIPJ,
RFTN2, UBE4B, TRIM33, MTRNR2L1, SUZ12P1, CECR2, RP1-3E10.2, ARIH1, SESN3, NDUFS1, ZKSCAN1, NOTCH2, SEMA5B, HAPSTR1, ZCCHC24, CHRNG, CBX5, ZBTB37, EEF2K, KMT2A, RIMBP3C, ASH1L, NHLRC2, ZNF697, ITSN1,
RIC1, RREB1, ROR1, GDF11, GLT8D2, CLMP, ATG2B, TTC28, FTH1P5, FAM171B, PGA4, P4HA2, ACTN3, HECTD1, RP11-451J24.1, KRTAP4-16, ARHGAP28, VASH2, ZNF91, CUL7, P3H1, ZNF354C, PCBP4, TNFRSF19, NIN,
ARFGEF1, PBRM1, SENP5, KRTAP9-2, SRGAP2, LRTM1, ZNF736, MAN2A1, NF1, HOXB4, ADNP, ZNF528, IP6K3, EP300, ZNF154, ARID1B, CDK6, H2BP1, DBN1, ABCA1, KMT2C, OTOL1, TNRC6A, ZNF730, CCDC8,
ELK4, ATRX, MYO1B, TNKS, MTR, PGA3, ZNF652, BOD1L1, MAGI1, FRYL, PGM3, TSHZ2, HSPD1P11, TMEM35A, SSTR2, PGAP1, CHN1, DOCK7, RBM12B, AFAP1, BMPR1A, SCG2, NBPF14, ZMYM2, NBPF20,
SOX4, DNMBP, GPR161, NMD3, ARHGAP21, GDAP2, DRP2, IGFBPL1, OR5BJ1P, SBF2, NAALADL2, CEP170, ZNF587, UBR3, FLRT2, TCAF1, LRIG2, RP11-315D13.1, PTPRK, KIAA1217, RP11-164H5.1, DDR2, CREB5, ZNF518B, ARID2
